Organism: Mus musculus
Source: Gene Ontology annotations
Aspect: molecular function
Evidence codes: IBA biological aspect of ancestor; IDA direct assay; IEA electronic annotation; ISO sequence orthology; ISS sequence or structural similarity; NAS non-traceable author statement; TAS traceable author statement

Genes annotated directly (12):
- Ffar4: enables, IDA PMID:15619630; IDA PMID:20813258; IBA
- Fabp6: enables, IBA; ISO
- Scp2 (sterol carrier protein 2, liver): enables, IDA (has input phytanic acid) PMID:28411199
- Acox1 (acyl-Coenzyme A oxidase 1, palmitoyl): enables, IEA; IBA
- Apoc1 (apolipoprotein C-I): enables, IBA; IEA; ISO
- Sh3glb1 (SH3-domain GRB2-like B1 (endophilin)): enables, IDA PMID:12456676
- Fabp7: enables, TAS (has input omega-3 fatty acid) PMID:15835924; IBA
- Acox3 (acyl-Coenzyme A oxidase 3, pristanoyl): enables, IEA; IBA; ISO
- Fabp5: enables, IBA; ISO; IEA
- Pmp2 (peripheral myelin protein 2): enables, ISS; IBA; IEA; ISO
- Fabp1: enables, IDA (occurs in liver; occurs in cytosol; has input cis-parinarate) PMID:12670956; IDA (has input oleate) PMID:23658011; IDA (has input phytanic acid) PMID:28411199; IBA; 2 more
- Acox2 (acyl-Coenzyme A oxidase 2, branched chain): enables, IEA; IBA; ISO

Genes annotated directly: enables, ISO; IEA (4):
Ppard, Hnf4a, Alb, Fabp3

Genes annotated directly: enables, ISO (17):
- Ugt1a7c (UDP glucuronosyltransferase 1 family, polypeptide A7C)
- Cyp4a14 (cytochrome P450, family 4, subfamily a, polypeptide 14)
- Gsta3 (glutathione S-transferase, alpha 3)
- Gstp1 (glutathione S-transferase, pi 1)
- Ffar1
- Ugt1a8 (UDP glucuronosyltransferase 1 family, polypeptide A8)
- Dgat1 (diacylglycerol O-acyltransferase 1)
- Gsta5 (glutathione S-transferase alpha 5)
- Cyp4f14 (cytochrome P450, family 4, subfamily f, polypeptide 14)
- Ugt1a9 (UDP glucuronosyltransferase 1 family, polypeptide A9)
- Gstp2 (glutathione S-transferase, pi 2)
- Cyp4f40 (cytochrome P450, family 4, subfamily f, polypeptide 40)
- Nme2 (NME/NM23 nucleoside diphosphate kinase 2)
- Arhgdia (Rho GDP dissociation inhibitor alpha)
- Gsta2 (glutathione S-transferase, alpha 2 (Yc2))
- Gstp3 (glutathione S-transferase pi 3)
- Gsta1 (glutathione S-transferase, alpha 1 (Ya))

Genes annotated directly: enables, IBA (8):
Crabp1, Rbp1, Fabp4, Fabp12, Crabp2, Acoxl, Rbp7, Rbp2

Genes annotated directly: enables, IEA; ISO (4):
- Gstm7 (glutathione S-transferase, mu 7)
- Fabp2
- Ptgds (prostaglandin D2 synthase (brain))
- Adh5 (alcohol dehydrogenase 5 (class III), chi polypeptide)

Complexes and other annotated entities (2):
- PPARgamma-NCOA1 activated nuclear receptor complex: enables, NAS PMID:16373399
- PPARgamma-NCOA2 activated nuclear receptor complex: enables, NAS PMID:16373399

Further genes annotated to more specific terms (14):
Gpr31b Rida Tmem175 Ucp1 Stx3 Snca Cd36 Fabp9 Pparg Id3 Pitpna Insr Alox5ap Prr7

GO term: fatty acid binding
Binding to a fatty acid, an aliphatic monocarboxylic acids liberated from naturally occurring fats and oils by hydrolysis.
Identifier: GO:0005504
Parent terms: is a lipid binding; is a monocarboxylic acid binding
Child terms with annotated genes: lipoic acid binding (1); long-chain fatty acid binding (21); leptomycin B binding (1)
